# mitotic cleavage furrow formation

Organism: Macaca mulatta
Source: Gene Ontology annotations
Aspect: biological process
Evidence codes: IEA electronic annotation

Any cleavage furrow formation that is involved in mitotic cell cycle.

Genes annotated directly (2):
- PLK1 (polo like kinase 1): involved in, IEA
- RHOA (ras homolog family member A): involved in, IEA

Identifier: GO:1903673
Parent terms: is a cleavage furrow formation; is a mitotic cytokinetic process
